Organism: Homo sapiens
Source: ChEA3 tissue library, colon
Content: genes co-expressed with the factor in samples of this tissue

Co-expressed genes (300):
LHX2 DIRAS1 B4GALNT1 MAGEB2 GABRQ HOXC9 TNNT1 GTSF1 CHD5 LMX1B MAGEA2 RAC3 NALF2 OTX1 RASGEF1A CSAG3 NKX2-8 GABRD M1AP FBXL16 ISYNA1 KCNQ2 SLC10A4 LINGO1 GSTM3P1
PRRT4 MAGEA3 RTN4RL2 KHSRPP1 PAX2 CST6 KCNH3 MEIOSIN SHOX2 SHISA8 HCN4 DNAAF3 GPAT2 TMEM59L CILP2 PRAME UBE2O CRLF1 PLAC8L1 ELFN2 ABHD10 IRX4 CCDC137 ARL14EPL SYT3
SYTL3 ARHGEF19 BOP1 RECQL4 CDT1 GBX1 NKX1-2 SULT4A1 NME1 TUBB4A PARP2 STIP1 KLC2 TAF9P3 CBX1 TNNI3 TYMS DKK1 CSAG2 ALYREF ICAM5 SLC35F3 MCIDAS GCSH PNPLA5
LAPTM4B POLR3G SPINDOC CDH22 NOC2L HSP90AB1 XAB2 UTP4 TP73 KCNK13 CTU2 TUBG1 CTB-60B18.23 LARGE2 TLX3 SRP68 FRMD5 ANKRD19P DNMT1 VARS1 RBMXL2 NT5C3B PPRC1 POMGNT2 RP11-21I4.3
MACROH2A2 CPNE7 CCNE1 HBE1 PRMT5 TMEM221 PLK1 WNT3A PDP1 NPW SLC22A31 RP1-85D24.1 RP11-281P11.1 PUF60 EME1 SLC27A6 KHSRP KLHL17 ESPL1 DHX30 UNC13A FANCA KIFC1 POP1 NUP188
PTH2 PABIR2 CDCA5 ZIC2 FASN TMEM151A AKAP12 ADGRL1 PITX3 MPP2 ANKRD11 AC026954.6 FSD1 KHDC1L INCENP HS6ST2 RBP7 GRIN2D KREMEN2 ANKRD13B CFAP46 NXPH4 FBXO41 SOX12 SH2D5
EXOSC9 PRMT1 STMN3 KIF18B TRIM28 CCDC124 PKN3 ATAD3A C1QL4 C2CD4C XRCC6 HGS ACTR5 UBE2S MKI67 MRPS23 MAPT NEIL2 SNAPC4 TWNK CGB7 GINS2 BCORL1 ONECUT3 PYCR1
TAFA3 SF3B2 TK1 KRTAP2-5P FTSJ3 ZNF503 GPS1 LHX5 AP3S1 HNRNPM GTF2H4 RRP9 CDR2L NUP85 SSRP1 USP39 RTBDN CCT8 PRR23D1 FDXR LMNB2 TONSL RUVBL2 RP5-882O7.1 RNF182
KPNA2 PRR23D2 BRSK1 CDC20 CCT3 RP11-11A9.1 PPP2R2C CTD-2318O12.1 ASIC1 FEN1 LRFN1 CBX2 RNPS1 ARHGAP39 NMU DMKN DBNDD1 RPA1 TEDC2 FOSL1 NACC1 MEN1 GOLGA8K CACNA1B NAT10
PRPF8 HS3ST1 PSMC3IP TCOF1 RTN4RL1 GTPBP3 RAD54L PPP1R1C CYP24A1 RUVBL1 WNT10B CRABP2 PWWP3B CACNA2D2 TSSK5P HNRNPD TIMELESS MAPK12 PDCD11 FAM171A2 KRT32 CHAF1A SAE1 DPF1 CDK2
KIF2C AOC2 TMEM201 CUEDC2 EMC8 NLRP2 BYSL CH17-38B12.4 SNRNP200 DBN1 SLC6A17 DNMT3B NLGN2 PSMC5 MSLNL ASPNAT UHRF1 AMH ADAM11 RP11-551L14.7 MDC1 TICRR PA2G4 DDX46 RAD23B
LYAR MTHFD1L SLC4A3 FKBP4 AMZ2 ANKRD40 FAAHP1 NAT14 TSPAN5 GAL CCT7 PES1 PKMYT1 NCAPH CTB-60B18.22 CPA4 GTF3C1 MCMBP MAGEB17 MAD2L2 SIX4 CYP4F22 PARP1 GFY DHX37

Transcription factor: NKX6-1 (NK6 homeobox 1)
